Organism: Sus scrofa
Source: Gene Ontology annotations
Aspect: biological process
Evidence codes: IEA electronic annotation

Genes annotated directly: involved in, IEA (4):
HDAC6, ISG15, TRIM65, ZDHHC1

Further genes annotated to more specific terms (1):
- ABCA3 (ATP binding cassette subfamily A member 3)

GO term: positive regulation of protein oligomerization
Any process that activates or increases the frequency, rate or extent of protein oligomerization.
Identifier: GO:0032461
Synonyms: up regulation of protein oligomerization; up-regulation of protein oligomerization; upregulation of protein oligomerization
Parent terms: is a positive regulation of protein-containing complex assembly; is a regulation of protein oligomerization
Regulates: positively regulates protein complex oligomerization
Child terms with annotated genes: positive regulation of protein homooligomerization (1)
